Relations of Homo sapiens SNORC in MSigDB transcription factor motif sets, through Pathway Commons

SNORC has its expression controlled by LEF1; NR3C1.